tRNA processing
Pseudomonas aeruginosa PAO1, Gene Ontology annotations

The process in which a pre-tRNA molecule is converted to a mature tRNA, ready for addition of an aminoacyl group.

Identifier: GO:0008033
Synonyms: tRNA maturation
Parent terms: is a RNA processing; is a tRNA metabolic process
Child terms with annotated genes: tRNA splicing, via endonucleolytic cleavage and ligation (2); tRNA modification (54); tRNA 3'-end processing (4); tRNA 5'-end processing (1)
Aspect: biological process
Evidence codes: IBA biological aspect of ancestor; IEA electronic annotation

Genes annotated directly (1):
- PA0054 (RNA 2'-phosphotransferase-like protein): involved in, IBA

Genes annotated directly: involved in, IEA (16):
gidA, miaA, PA1192, PA2605, PA2795, PA3129, PA3456, PA3638, PA4852, PA4950, rnd, rne, rnpA, rph, trmD, trmU

Complexes and other annotated entities (2):
- PAO1 Bacterial RNase P class A: involved in, IEA
- PAO1 RNA component of RNaseP, RnpB: involved in, IEA

Further genes annotated to more specific terms (45):
cca, fmt, gcp, PA0022, PA0344, PA0774, PA0775, PA0858, PA0916, PA0975, PA0976, PA1164, PA1424, PA1564, PA1643, PA1790, PA2606, PA2607, PA2608, PA2666, PA2806, PA3606, PA3626, PA3685, PA3767,
PA3806, PA3817, PA3980, PA4724, PA4790, PA4948, PA5127, PA5440, PA5471, PA5567, pcnB, queA, selA, selD, tgt, thiI, trmA, trmB, truA, truB
